Organism: Homo sapiens
Source: Rat Genome Database disease ontology annotations
Evidence codes: IAGP association of genotype and phenotype

Genes annotated directly (1):
- AOPEP (aminopeptidase O (putative)): IAGP from ClinVar; IAGP from OMIM; IAGP from ClinVar PMID:25741868

Disease: dystonia 31
A dystonia characterized by age at onset ranges from childhood to young adulthood with involuntary muscle twisting movements and postural abnormalities affecting the upper and lower limbs, neck, face, and trunk. Some patients may have orofacial dyskinesia resulting in articulation and swallowing difficulties that has material basis in homozygous or compound heterozygous mutation in the AOPEP gene on chromosome 9q22.
Identifier: DOID:0060938
Synonyms: DYT31; Zech-Boesch syndrome
Parent terms: is a autosomal recessive disease; is a dystonia
